Relations of Homo sapiens ASB16 in MSigDB transcription factor motif sets, through Pathway Commons

ASB16 has its expression controlled by FOXF2; MEF2A; NHLH1; REPIN1; TBP; TFAP4.